Organism: Homo sapiens
Source: Harmonizome
Statements describing functions of genes distilled from biomedical publications

endocardium: CD40, NFATC1, RCAN1
  A thin serous membrane lining the cavities of the heart. (BRENDA Tissue and Enzyme Source Ontology, BTO_0000387)
cric: AGTR2, CNKSR1
meis1hoxa9: HOXA9, MEIS1
marriage: CHRNA5, F9, TYR
intraosseous: CRTC1, MAML2, MMP14
anakinra: CXCL8, IL1B, IL1RN, ITGAM, NLRP3, PSTPIP1
extraoral: BCL2, IGH, NOS3, VEGFA
paaf: IL6, TNF
programing: PTH, PTHLH
miki: HEPACAM2, TNKS
met1: BDNF, DPP4, NFKB1, OSBPL9, OTULIN
mic2: ICAM1, KLF6, TLE1
estriol: AFP, CGA, CYP19A1, SNCA
nurf: KMT2C, KMT2D, PGR, SETD1A
trichoepitheliomas: CYLD, MCM2, PDPN, PTCH1
p65fe65: APBB1, APP
nafamostat: ACOT8, TRPM7
p037: ASXL1, MGLL
naltrexone: DRD4, IL1B, OPRM1, SLC6A3, TNF
  An organic heteropentacyclic compound that is 4,5-epoxymorphinan-6-one substituted by a cyclopropylmethyl group at position 17 and hydroxy groups at positions 3 and 14. A mu-opioid receptor antagonist, it is used to treat alcohol dependence. (Chemical Entities of Biological Interest Ontology, CHEBI_7465)
saat: ADRB2, FABP2
ephrinb: EFNB2, EFNB3, EPHB1
bloods: AHRR, CHIT1
treacle: TCOF1, UBTF
lipoyl: DBT, DLAT, PDK2, SIRT4
ma3: EIF4A1, EIF4G1, PDCD4, PNMA3
s377: IKBKG, MAPK8
s959: ARHGEF2, RHOA
drb11502: HLA-A, HLA-DRB1
mir3151: BAALC, MIR3151, TP53
bull: ACTRT1, ACTRT2, L2HGDH

Collection: GeneRIF Biological Term Annotations
